Organism: Drosophila melanogaster
Source: Alliance of Genome Resources curated wild-type expression

Genes expressed here (2):
- futsch (futsch): (adult stage, in situ reporter) PMID:20503421
- Toll-6 (Toll-6): (adult stage, in situ reporter) PMID:20503421

Structure: indirect flight muscle motor neuron DLMN3
Motor neuron that innervates the dorsal longitudinal indirect flight muscle 3 (45d) (Ikeda and Koenig, 1988). Its soma is found ipsilateral to its innervated muscle, ventrally at the border between the pro- and meso-thoracic neuromeres, clustered with the somas of DLMN1, 2 and 4 (Ikeda and Koenig, 1988). Its large soma is in a relatively ventral anterior position within the cluster (Ikeda and Koenig, 1988). A branch travels towards the dorsal midline of the mesothoracic neuromere and has dendritic arborization mainly ipsilaterally, with some also contralaterally (Ikeda and Koenig, 1988). Its axon exits the ventral nerve cord in the posterior dorsal mesothoracic nerve (Ikeda and Koenig, 1988).
Identifier: FBbt:00004077
Synonyms: DLMN3; flight muscle motor neuron DLM3; indirect flight flight muscle 45d motor neuron; indirect flight flight muscle DLM3 motor neuron; indirect flight muscle motor neuron DLMNd; indirect flight muscle motor neuron MN3
Parent terms: is a DLM motor neuron
